# 16954537

Organism: Homo sapiens
Source: miEAA, miRBase Pubmed precursor

microRNAs (47):
- hsa-mir-320b-1
- hsa-mir-1296
- hsa-mir-887
- hsa-mir-1468
- hsa-mir-873
- hsa-mir-449c
- hsa-mir-1264
- hsa-mir-766
- hsa-mir-770
- hsa-mir-1301
- hsa-mir-769
- hsa-mir-1298
- hsa-mir-885
- hsa-mir-1283-1
- hsa-mir-671
- hsa-mir-378d-2
- hsa-mir-216b
- hsa-mir-877
- hsa-mir-454
- hsa-mir-1271
- hsa-mir-760
- hsa-mir-320c-1
- hsa-mir-550a-3
- hsa-mir-3154
- hsa-mir-759
- hsa-mir-744
- hsa-mir-764
- hsa-mir-1323
- hsa-mir-668
- hsa-mir-1185-2
- hsa-mir-374b
- hsa-mir-1185-1
- hsa-mir-758
- hsa-mir-762
- hsa-mir-767
- hsa-mir-1224
- hsa-mir-3152
- hsa-mir-208b
- hsa-mir-765
- hsa-mir-665
- hsa-mir-2113
- hsa-mir-301b
- hsa-mir-543
- hsa-mir-320b-2
- hsa-mir-670
- hsa-mir-151b
- hsa-mir-761
